microRNA family (representative): cel-miR-235
Species: Caenorhabditis elegans
Database: TargetScan Worm 6.2
Method: predicted from conserved seed matches in 3' UTRs; 8mer sites are usually the strongest, then 7mer-m8 and 7mer-A1

Predicted targets with a conserved site (194):
abts-1, abu-13, acn-1, adt-2, aex-3, alr-1, asd-2, atf-2, B0244.9, B0393.5, bath-44, bus-24, bus-5, C03A3.2, C05A9.2, C14H10.2, C14H10.3, C28D4.10, C30H6.9, C32F10.4, C34D4.4, C34E7.3, C35D10.5, C52B9.4, cah-3,
cap-2, cat-4, ced-7, ceh-31, chd-7, cla-1, cogc-6, col-110, col-149, col-43, col-45, cut-1, cut-3, cut-5, cut-6, cutl-28, cwn-1, D1086.3, daf-12, dbd-8, dbl-1, dbn-1, din-1, dsbn-1, E01G4.6,
eat-4, egal-1, elo-4, esterase, ets-4, F08C6.5, F08G5.3, F19C7.8, F26G1.2, F28C1.3, F33D4.6, F37A4.1, F40F8.1, F42F12.4, F43D2.6, F49E2.5, F52B10.3, F52D10.2, F53F4.16, F59B10.4, F59B8.1, fkh-7, flp-9, gldi-2, glf-1,
glr-8, glrx-22, gnrr-5, gpc-1, grl-23, grl-5, grl-7, grl-9, H18N23.2, ham-2, his-47, hpk-1, hpo-13, ifc-2, igeg-2, ile-2, jun-1, K02E11.10, kcnl-1, kin-18, lag-1, lin-42, lips-3, lips-5, lst-4,
M03A1.8, mab-31, mam-2, mam-4, man(9)-alpha-mannosidase, math-33, mbl-1, mca-3, mel-11, mfsd-8.5, mig-39, miz-1, mlc-2, mls-2, mlt-10, mlt-8, mtre-1, mup-4, myrf-1, nex-2, nhr-25, nhr-71, nhr-91, nlp-9, nrfl-1,
nstp-10, osm-11, otpl-8, pdi-6, peb-1, peroxidase, pho-5, plc-1, pros-1, protease, R06C7.6, R09H10.5, rab-37, rabs-5, ral-1, ran-1, ran-5, rbc-1, ref-2, sax-2, sem-5, soap-1, spia-1, stc-1, sup-37,
sur-7, swt-3, T01G9.1, T03G6.3, T10C6.6, T14G11.1, T16G1.9, T28D9.1, tag-97, tat-5, tbc-7, trpp-9, trxr-1, tsp-15, tut-2, twk-43, ubc-6, unc-105, unc-11, unc-130, unc-18, unc-2, unc-41, ven-1, vps-8,
W01C9.2, xbx-5, Y44A6D.3, Y46G5A.29, Y47G6A.18, Y56A3A.16, Y62E10A.18, Y65B4BL.1, Y67D8C.9, Y97E10C.1, zag-1, ZC412.3, ZC434.3, zer-1, zfh-2, zipt-1, ZK470.1, ztf-6, zzz-1
